Organism: Schizosaccharomyces pombe
Source: Gene Ontology annotations
Aspect: molecular function
Evidence codes: IBA biological aspect of ancestor; IEA electronic annotation

Genes annotated directly (2):
- mde1 (5'-methylthioribulose-1-phosphate dehydratase): enables, IEA; IBA
- SPOM_SPAC9.06C (5'-methylthioribulose-1-phosphate dehydratase): enables, IBA

GO term: methylthioribulose 1-phosphate dehydratase activity
Catalysis of the reaction: S-methyl-5-thio-D-ribulose 1-phosphate = 5-(methylthio)-2,3-dioxopentyl phosphate + H2O.
Identifier: GO:0046570
Synonyms: 5-methylthioribulose-1-phosphate 4-dehydratase activity; methylthioribulose-1-phosphate dehydratase activity; S-methyl-5-thio-D-ribulose-1-phosphate hydro-lyase activity; S-methyl-5-thio-D-ribulose-1-phosphate hydro-lyase[5-(methylthio)-2,3-dioxopentyl-phosphate-forming]
Parent terms: is a hydro-lyase activity
